INTERNAL MALE GENITAL ORGAN
Homo sapiens, Enrichr library TISSUES Experimental 2025

Set type: genes or proteins expressed in a tissue or cell type
Resource: https://tissues.jensenlab.org/Search

Genes (1298):
AADACL2, AADACL4, AARS1, ABCF1, ABCG5, ABHD16A, ABHD8, ABTB1, ACAA2, ACAD9, ACADM, ACAP3, ACBD3, ACE2, ACRBP, ACSL3, ACSS1, ACTL6A, ADAM29, ADAMTS14, ADAMTS20, ADAT3, ADGRE3, ADGRF4, ADGRG3,
ADIPOR1, ADNP, AGBL5, AGTR2, AHCTF1, AHCY, AHSA1, AK2, AKAIN1, AKAP12, AKAP8L, AKIRIN1, AKIRIN2, ALDH1A1, ALDH1A2, ALDH4A1, ALDH6A1, ALDH9A1, ALKBH5, ALYREF, AMDHD1, AMN, ANGPTL1, ANKLE1, ANKS1A,
ANP32B, AOX1, AP1B1, AP1G1, AP2B1, AP3D1, API5, APMAP, APOA5, APOE, APOH, APOL5, APPBP2, APPL2, AQP12B, AQR, ARCN1, AREL1, ARFGEF2, ARGLU1, ARHGAP5, ARID2, ARID4B, ARL15, ARL4A,
ARL8B, ARSF, ASB10, ASCL4, ASIC2, ASMT, ASTL, ASXL2, ATAD2, ATG3, ATIC, ATL3, ATP13A4, ATP1B1, ATP5F1A, ATP5ME, ATP5PD, ATP6V0A1, ATP6V0E1, ATP6V1A, ATP6V1B2, ATRAID, ATXN10, B3GAT2, B4GALNT2,
BAG5, BARHL1, BAZ1B, BCAP29, BCAS2, BCL2L10, BCL2L15, BCLAF1, BEX3, BFSP2, BIRC6, BIRC7, BLCAP, BMP3, BOD1, BPIFB3, BPIFB6, BRD2, BRS3, BTN1A1, BUB1, BZW1, C1QL2, C1QL3, C4A,
CAB39, CABP5, CABP7, CABYR, CACNG7, CACYBP, CALCR, CALHM1, CALHM3, CANX, CAPN10, CAPN12, CAPNS1, CAPRIN1, CAPZB, CASP5, CATSPERE, CATSPERZ, CAVIN3, CBX1, CBX5, CCAR1, CCAR2, CCDC188, CCDC42,
CCDC47, CCDC6, CCDC7, CCDC93, CCER1, CCIN, CCKBR, CCL23, CCNP, CCPG1, CCR9, CCRL2, CCT3, CCT4, CCT5, CCT7, CD160, CDC37, CDC42BPA, CDC42BPB, CDC73, CDH8, CDK1, CDSN, CEACAM21,
CEBPZ, CENPT, CEP43, CEP70, CERT1, CFAP298, CFAP299, CHCHD3, CHD4, CHI3L2, CHRNA2, CIRBP, CKAP5, CKMT1A, CLEC3A, CLEC4C, CLOCK, CLPSL2, CLPTM1, CLPX, CLRN1, CLRN3, CLTC, CMAS, CMTR1,
CNN1, CNOT12, CNTN5, COBLL1, COL19A1, COL9A1, COLEC10, COPA, COPB2, COPG1, COPRS, COPS3, COPS4, COPS6, CORO1C, CORO6, COX6A2, COX6B2, CPE, CPNE3, CPSF2, CPSF6, CPSF7, CREBL2, CREBRF,
CREM, CRHR2, CRIPTO, CRKL, CRY1, CRYL1, CSE1L, CSF3, CSH2, CST9, CTNNA1, CTSD, CTXN2, CUL3, CUL4A, CWH43, CXXC5, CYB5R2, CYB5R3, CYP11A1, CYP17A1, CYP21A2, CYP27C1, CYP3A5, CYP51A1,
DAZAP2, DCAF1, DCAF6, DCC, DCTN1, DCTN2, DDAH2, DDB1, DDX17, DDX20, DDX23, DDX24, DDX39B, DDX4, DDX42, DDX46, DEAF1, DEFB106B, DEFB118, DEFB130B, DEK, DEPP1, DGCR8, DHCR24, DHCR7,
DHX16, DHX36, DHX38, DHX8, DHX9, DIAPH1, DLGAP5, DLL3, DLST, DNAJA1, DNAJA2, DNAJB1, DNAJB11, DNAJC10, DNAJC2, DNAJC22, DNMT1, DPM1, DPPA3, DPRX, DQX1, DRD1, DRD4, DRP2, DSTN,
DUOXA1, DUSP22, DYNC1H1, DYNC1LI2, DYNLL2, DYNLT5, ECH1, ECHS1, ECI2, ECPAS, EDAR, EEF2, EFNA2, EFTUD2, EIF2S1, EIF2S3B, EIF3CL, EIF3F, EIF3G, EIF3L, EIF3M, EIF4EBP3, EIF4G3, EIF5, EIF5B,
ELAVL1, ELP3, EMC1, ENAH, ENDOV, ENO1, ENTPD8, ERLIN1, ERP29, ERP44, ERV3-1, ETS1, ETS2, EXOC1, EXOC3, EXOC4, EXOC5, EXOC7, EXTL1, EZR, F7, F9, FAF2, FAM111B, FAM120AOS,
FAM13B, FAM181A, FAM220A, FAM53C, FANCI, FBXL5, FBXO32, FDFT1, FEM1B, FFAR3, FFAR4, FGF17, FHL5, FIP1L1, FKBP3, FKBP5, FKBP8, FLOT1, FMN1, FNDC3A, FOLH1, FOXB1, FOXH1, FOXN1, FSCN2,
FSD2, FTO, FUBP1, FUBP3, FUS, FXR1, FXR2, G2E3, G3BP1, GABRA2, GABRA4, GABRB1, GABRE, GABRR2, GALNT6, GARIN1B, GARIN6, GARS1, GART, GCC2, GCM2, GDF6, GDI2, GFM1, GFPT1,
GHRL, GIT2, GJD4, GK2, GKAP1, GLG1, GLOD5, GLRX3, GLYATL2, GLYATL3, GNAI1, GNPAT, GOLGA2, GOLGA4, GOLGA8F, GOLGA8G, GOLGB1, GOT2, GPBP1, GPR132, GPR139, GPR152, GPR173, GPR21, GPR3,
GPR31, GPR62, GPR82, GPR83, GPR88, GRINA, GRM1, GRPEL1, GSG1, GSPT1, GSR, GSTA1, GSTA2, GSTA4, GSTA5, GTF2F1, GTF2I, GTF3A, GTF3C1, GTPBP4, GUCA1B, GZMH, GZMM, H1-0, H1-1,
H1-2, H1-3, H1-6, H2AC12, H2AP, H2BC5, H2BW2, H3-5, HACD3, HADHA, HAL, HAPLN4, HARS1, HAS2, HBD, HBE1, HBZ, HCRT, HDAC2, HDGF, HDGFL2, HDGFL3, HES3, HLTF, HMGB1,
HMGCR, HMHB1, HMX2, HNRNPA1L2, HNRNPA2B1, HNRNPA3, HNRNPAB, HNRNPD, HNRNPF, HNRNPH2, HNRNPH3, HNRNPK, HNRNPL, HNRNPLL, HNRNPM, HNRNPU, HOXA13, HOXB13, HPDL, HSF4, HSP90AA1, HSP90AB1, HSP90B1, HSPA1A, HSPA1B,
HSPA1L, HSPA4L, HSPA5, HSPA8, HSPA9, HTATSF1, HTR1E, HUWE1, HYAL3, IAH1, IDH1, IDH3A, IDI1, IER3, IFIT1B, IFNB1, IFNL3, IFT122, IFT81, IGF2R, IL2, IL22RA2, IL25, IL36RN, ILF2,
ILF3, IMPA1, INSM2, INSYN2B, INTS3, IPO11, IQCK, IRS4, IRX6, ITGA1, ITGB6, ITIH6, ITPRID2, IVL, JAZF1, JHY, JKAMP, KANK2, KANSL3, KARS1, KCNA5, KCNG4, KCNIP4, KCNJ1, KCNJ10,
KCNJ14, KCNJ15, KCNJ6, KCNK16, KCNK17, KCNQ3, KCTD20, KCTD8, KDM3B, KERA, KHDC3L, KHDRBS1, KHSRP, KIF2A, KIF2C, KIF3A, KIF3B, KIF5C, KLF10, KLF11, KLF14, KLHL14, KLHL20, KLK4, KLRC4,
KPNA1, KPNA2, KPNA6, KPNB1, KRT1, KRT12, KRT18, KRT2, KRT24, KRT25, KRT26, KRT27, KRT28, KRT3, KRT36, KRT37, KRT38, KRT6A, KRT6B, KRT6C, KRT71, KRT77, KRT78, KRT84, KRTAP21-1,
KRTAP22-2, KRTAP23-1, KRTAP3-2, KRTAP3-3, KTN1, KYAT3, LACTB2, LAMA5, LANCL1, LAP3, LAPTM4B, LARP1, LARP1B, LARP4B, LDHAL6B, LENEP, LEUTX, LFNG, LGI1, LGI3, LGSN, LHFPL5, LHX5, LILRA5, LINGO4,
LKAAEAR1, LMAN1, LOC100288966, LPAR5, LRIT2, LRP11, LRP8, LRPAP1, LRPPRC, LRRC19, LRRC4C, LRRC53, LRRC59, LRRTM1, LRTOMT, LSM14B, LUC7L2, LYAR, LYPD2, LZTFL1, MAB21L4, MAG, MAGEB5, MAGED1, MAGED2,
MANF, MAP1S, MAP4, MARCHF10, MARCHF8, MC5R, MCHR1, MCIDAS, MDC1, MDH2, MDM4, MED13, MED13L, MEP1A, MGAT4D, MICB, MIOS, MIOX, MMP1, MMP26, MMS19, MNS1, MOK, MPHOSPH8, MPRIP,
MRGPRD, MRGPRE, MRGPRG, MRPL12, MRPL34, MS4A10, MS4A14, MS4A6A, MS4A6E, MSGN1, MT1F, MTCH1, MTMR2, MTOR, MTREX, MYEOV, MYF5, MYH13, MYO9A, MYOD1, N4BP3, NAA60, NAA80, NAE1, NAP1L1,
NAP1L4, NCAN, NCOA5, NDRG1, NDUFA10, NDUFA8, NDUFS1, NEB, NECTIN3, NEFM, NELFA, NELFCD, NELFE, NFE2L1, NFS1, NFXL1, NHLH1, NIPBL, NKAIN2, NKAIN3, NKTR, NKX6-3, NLRP12, NME2, NOBOX,
NODAL, NONO, NOXO1, NPEPPS, NPFFR1, NPIPA2, NPIPA5, NPIPA8, NPIPA9, NPM1, NPSR1, NR1H4, NRN1L, NRP1, NRTN, NSUN2, NUB1, NUCB1, NUCB2, NUCKS1, NUDC, NUMA1, NUP155, NUP205, NUP50,
NUP93, NUP98, NUPR1, NXNL2, NYAP2, OAT, OAZ1, OAZ3, OCIAD1, OCRL, OIT3, OLA1, OLFM4, OR10A7, OR10G3, OR10Q1, OR10S1, OR10X1, OR11H1, OR13C3, OR1B1, OR1K1, OR1Q1, OR1S1, OR1S2,
OR2AK2, OR2K2, OR2M4, OR4C3, OR4C5, OR4D5, OR4K1, OR4X2, OR51F2, OR51G1, OR51M1, OR51Q1, OR56B1, OR56B4, OR6B1, OR6C6, OR6K3, OR6P1, OR6T1, OR7C2, OR8K1, OR8S1, OR8U3, OR9K2, OTOL1,
OTOR, OTOS, OTUD4, OTX2, OVCH1, OXSR1, OXTR, P4HB, PABPC1, PABPC3, PACS1, PAF1, PAFAH1B1, PAM16, PAPOLA, PATE2, PAX4, PBK, PBRM1, PCARE, PCBP1, PCCA, PCCB, PCDH18, PCID2,
PCMTD2, PCNT, PCNX1, PCSK4, PCSK9, PCYT2, PDCD6IP, PDCD7, PDS5B, PDXDC1, PEBP1, PER3, PET100, PFN1, PGRMC1, PHACTR3, PIK3C2A, PIP4K2B, PITPNB, PIWIL2, PIWIL3, PKM, PKP1, PLA2G10, PLAAT2,
PLAAT5, PLET1, PLGLB2, PLK2, PLSCR5, PMCH, PMPCB, PNN, PNPLA6, PNRC1, PNRC2, POGZ, POLR2B, PPA1, PPEF2, PPIAL4A, PPIAL4G, PPIB, PPM1G, PPP1R7, PPP1R8, PPP4R1, PPP4R3A, PPP6R1, PRAME,
PRDM12, PRDM8, PRELID1, PRKACG, PRKAR1A, PRKAR2A, PRKAR2B, PRKDC, PRL, PRMT5, PROK1, PROKR1, PROKR2, PROX2, PRPF6, PRPSAP1, PRPSAP2, PRR13, PRR23B, PRR23C, PRR32, PRR33, PRR35, PRRC2A, PRRG3,
PRSS53, PSMA4, PSMA6, PSMB1, PSMB11, PSMC1, PSMC2, PSMC3, PSMC5, PSMD11, PSMD2, PSMD4, PSME3, PSME4, PSPC1, PTBP1, PTCD3, PTCH1, PTPN11, PTPRR, QARS1, QKI, RAB11A, RAB18, RAB21,
RAB2A, RABGAP1, RACGAP1, RAD21, RAD23B, RAET1E, RALGPS2, RALY, RAN, RANBP1, RANBP3, RANGAP1, RAP1B, RASGRP4, RBBP8NL, RBM12, RBM14-RBM4, RBM22, RBM25, RBM26, RBM34, RBM44, RBM5, RECQL, RETNLB,
RFPL1, RFPL2, RFPL4A, RFPL4AL1, RFWD3, RGPD2, RGPD5, RHBDL1, RHOC, RHOXF2, RIPPLY2, RIPPLY3, RIT2, RLN3, RNF17, RNF19A, RNF20, RNF207, RNF222, RNF38, RNF40, RNPEP, ROBO3, RPL5, RPL6,
RPN1, RPN2, RPS10, RPS12, RPS14, RPS18, RPS19, RPS4X, RPS6KL1, RPS7, RPS8, RPSA, RRBP1, RRM1, RRN3, RSL1D1, RSPH10B, RSRC2, RTCA, RTF1, RTN4, RTN4R, RTP2, RTP3, RTP5,
RTRAF, RUVBL2, RWDD3, S100A13, S100A7, S100A7A, S100G, S100Z, SAE1, SAFB, SAFB2, SAMD15, SAMD7, SARNP, SART3, SBNO1, SCAP, SCARB2, SCGB2B2, SCN1A, SCRG1, SCTR, SDF4, SEC11A, SEC23A,
SEC23IP, SEC63, SECISBP2, SEM1, SEMG1, SEMG2, SEPTIN10, SEPTIN14, SEPTIN9, SERBP1, SERF1B, SERPINB6, SETD3, SETDB1, SEZ6L, SF3A1, SF3A2, SF3A3, SF3B2, SF3B3, SFMBT1, SGO2, SH3BP1, SHCBP1L, SHE,
SHISA3, SHTN1, SIN3A, SKOR1, SLC22A24, SLC25A28, SLC26A1, SLC30A2, SLC35A4, SLC38A4, SLC3A2, SLC4A9, SLC50A1, SLC52A1, SLC52A2, SLC6A14, SLC6A16, SLC6A20, SLC9A4, SLITRK3, SLMAP, SLURP1, SMARCA2, SMARCA4, SMARCC2,
SMARCD2, SMARCE1, SMC3, SMC5, SMC6, SMCHD1, SMCO2, SMCO3, SMIM10, SMIM34, SMPX, SNAPC3, SNRNP200, SNX2, SOD1, SORT1, SP7, SPAG11A, SPAG9, SPARC, SPARCL1, SPDEF, SPDL1, SPDYC, SPDYE3,
SPECC1L, SPESP1, SPRY3, SPRYD3, SPTBN1, SQSTM1, SREBF2, SRI, SRRM1, SRRM2, SRRT, SRSF1, SRSF4, SRSF6, SSRP1, ST13, STAC2, STAG2, STK31, STMN1, STX18, STX7, SUGP2, SUN2, SUPT16H,
SUPT5H, SYT13, TAAR1, TAF13, TAF15, TAGLN2, TAGLN3, TANC2, TARDBP, TARP, TARS1, TAS2R42, TAS2R60, TBL2, TBX10, TCEAL4, TCFL5, TDRD6, TDRKH, TGM3, TGM4, TGM5, THAP5, THRAP3, THRSP,
THSD7B, THUMPD1, TKTL1, TLN1, TLR9, TLX3, TM4SF5, TM9SF3, TMBIM4, TMC3, TMEM114, TMEM129, TMEM132D, TMEM151A, TMEM167A, TMEM167B, TMEM178A, TMEM184A, TMEM233, TMEM235, TMEM244, TMIGD1, TMPRSS11B, TMPRSS11D, TMPRSS13,
TMPRSS3, TMT1A, TNFRSF1A, TNFSF14, TNFSF18, TNPO1, TNXB, TOMM34, TOP2A, TOPBP1, TOR1AIP1, TP53TG3F, TPI1, TPM2, TPM4, TPP2, TRAK1, TRAP1, TRAPPC5, TRAPPC8, TREML4, TRIP12, TRPC5, TRPM5, TSACC,
TSG101, TSPAN32, TSPAN5, TSSK6, TTC12, TTC21A, TTLL12, TUFM, TXLNA, TXNL4A, TXNRD2, U2SURP, UAP1, UBA2, UBA3, UBE4A, UBR4, UBTF, UBXN7, UCN, UCN3, UHMK1, UIMC1, UMAD1, UNC93A,
UPF2, UPK1B, UQCRFS1, URI1, USH1G, USO1, USP11, USP17L10, USP17L15, USP17L18, USP17L21, USP21, USP39, USP44, USP47, USP5, USP7, USP8, USP9X, VAPA, VAT1, VCL, VCP, VGLL4, VIM,
VPS26A, VPS35, VRK1, WAPL, WARS1, WASHC5, WDR35, WDR5, WDR82, WDR90, WEE2, WNK1, WNT7A, WNT8B, XDH, XKRX, XRCC6, XRN2, YBX1, YBX2, YBX3, YTHDC1, YWHAZ, ZAR1L, ZBED11,
ZBED5, ZBTB44, ZC3H18, ZDHHC12, ZDHHC19, ZFR, ZMAT4, ZMYM2, ZMYND12, ZNF165, ZNF217, ZNF280A, ZNF280B, ZNF488, ZNF497, ZNF544, ZNF638, ZNF80, ZNF804A, ZNF816-ZNF321P, ZNF837, ZNF843, ZRANB2
